Organism: Danio rerio
Source: Alliance of Genome Resources disease annotations
Evidence codes: IEA electronic annotation

Associated genes (4):
- abcb6a (ATP binding cassette subfamily B member 6 (LAN blood group) a): implicated via orthology, IEA based on ABCB6 (Hsa)
- abcb6b (ATP binding cassette subfamily B member 6 (LAN blood group) b): implicated via orthology, IEA based on ABCB6 (Hsa)
- sash1b (SAM and SH3 domain containing 1b): implicated via orthology, IEA based on SASH1 (Hsa)
- sash1a (SAM and SH3 domain containing 1a): implicated via orthology, IEA based on SASH1 (Hsa)

Disease: dyschromatosis universalis hereditaria
A pigmentation disease characterized by reticulate hyper- and hypo-pigmentated macules in a generalized distribution.
Identifier: DOID:0060304
Parent terms: is a pigmentation disease; is a Genetic Skin Diseases
